Phenotype: decreased tumor growth/size
Species: Mus musculus
Database: Mouse Genome Informatics, Mammalian Phenotype annotations of single-gene genotypes
Description: less than expected development of tumorous growth when compared to controls
Identifier: MP:0003447
Synonyms: decreased tumour growth/size; reduced tumor growth/size; reduced tumour growth/size
Parent terms: is a abnormal tumor morphology

Genes whose perturbation gives this phenotype (64):
- Dnajc27 (DnaJ heat shock protein family (Hsp40) member C27): Dnajc27<Gt(OST374030)Lex>/Dnajc27<Gt(OST374030)Lex> PMID:24746703
- Gpr68 (G protein-coupled receptor 68): Gpr68<tm1.1Yaxu>/Gpr68<tm1.1Yaxu> PMID:19479052
- Il1b (interleukin 1 beta): Il1b<tm1Lvp>/Il1b<tm1Lvp> PMID:10639148
- Tnk2 (tyrosine kinase, non-receptor, 2): Tnk2<tm1.2Npma>/Tnk2<tm1.2Npma> PMID:36376335
- Nrp1 (neuropilin 1): Nrp1<tm1.1Izac>/Nrp1<tm1.1Izac> PMID:24401374
- Gpr4 (G protein-coupled receptor 4): Gpr4<tm1Mglg>/Gpr4<tm1Mglg> PMID:22045552
- Skil (SKI-like proto-oncogene): Skil<tm1.1Kluo>/Skil<tm1.1Kluo> PMID:19745809
- Gzmb (granzyme B): Gzmb<tm1Ley>/Gzmb<tm1Ley> PMID:17919943
- Antxr1 (anthrax toxin receptor 1): Antxr1<tm1.2Bstc>/Antxr1<tm1.2Bstc> PMID:19622764
- Kit (Kit proto-oncogene receptor tyrosine kinase): Kit<tm4.1Bsm>/Kit<+> PMID:22652566
- Apc (APC, WNT signaling pathway regulator): Apc<Min>/Apc<+> PMID:30374053; Apc<Gt(XA018)Byg>/Apc<+> PMID:20886217
- Cd44 (CD44 antigen): Cd44<tm1Mak>/Cd44<tm1Mak> PMID:16816384
- Id1 (inhibitor of DNA binding 1, HLH protein): Id1<tm1Zhu>/Id1<+> PMID:10537105
- Idh2 (isocitrate dehydrogenase 2 (NADP+), mitochondrial): Idh2<tm1Jwpk>/Idh2<tm1Jwpk> PMID:24240089
- Muc1 (mucin 1, transmembrane): Muc1<tm1Gend>/Muc1<tm1Gend> PMID:8530414
- H2ax (H2A.X variant histone): H2ax<tm1Nus>/H2ax<tm1Nus> PMID:19377486
- Fgl1 (fibrinogen-like protein 1): Fgl1<tm1b(EUCOMM)Hmgu>/Fgl1<tm1b(EUCOMM)Hmgu> PMID:30580966
- Pld1 (phospholipase D1): Pld1<tm1.1Mafr>/Pld1<tm1.1Mafr> PMID:23131846
- Pdcd1 (programmed cell death 1): Pdcd1<tm1.1Liux>/Pdcd1<tm1.1Liux> PMID:22949674
- Myct1 (myc target 1): Myct1<em1Choi>/Myct1<em1Choi> PMID:33658356
- Ighg2c (immunoglobulin heavy constant gamma 2C): Ighg2c<em1Wliu>/Ighg2c<em1Wliu> PMID:35133976
- Jcad (junctional cadherin 5 associated): Jcad<tm1Kih>/Jcad<tm1Kih> PMID:28705794
- Ccm2l (cerebral cavernous malformation 2-like): Ccm2l<tm1Mlkn>/Ccm2l<tm1Mlkn> PMID:22898778
- Ptger1 (prostaglandin E receptor 1 (subtype EP1)): Ptger1<tm1Sna>/Ptger1<tm1Sna> PMID:15564292
- Stag1 (STAG1 cohesin complex component): Stag1<Gt(P099A04)Wrst>/Stag1<+> PMID:22415365
- Fbxw7as1 (F-box and WD-40 domain protein 7 antisense transcript 1): Fbxw7as1<tm1Opaz>/Fbxw7as1<tm1Opaz> PMID:16293765
- Mgat5 (mannoside acetylglucosaminyltransferase 5): Mgat5<tm1Jwd>/Mgat5<tm1Jwd> PMID:10700233
- Ccr2 (C-C motif chemokine receptor 2): Ccr2<tm1Ifc>/Ccr2<tm1Ifc> PMID:17257744
- Cda (cytidine deaminase): Cda<tm1d(EUCOMM)Wtsi>/Cda<tm1d(EUCOMM)Wtsi> PMID:36496104
- Mmp2 (matrix metallopeptidase 2): Mmp2<tm1Ito>/Mmp2<tm1Ito> PMID:9500469
- Plg (plasminogen): Plg<tm1Jld>/Plg<tm1Jld> PMID:9373263
- Il6ra (interleukin 6 receptor, alpha): Il6ra<tm1.2Jcbr>/Il6ra<tm1.2Jcbr> PMID:23954788
- Lag3 (lymphocyte-activation gene 3): Lag3<tm1Doi>/Lag3<tm1Doi> PMID:30580966
- Trim27 (tripartite motif-containing 27): Trim27<Gt(XP0484)Wtsi>/Trim27<Gt(XP0484)Wtsi> PMID:22556269
- Trp53 (transformation related protein 53): Trp53<tm1Brd>/Trp53<tm1Brd> PMID:15314658
- Anxa1 (annexin A1): Anxa1<tm1Rjf>/Anxa1<tm1Rjf> PMID:19805119
- Fbln5 (fibulin 5): Fbln5<tm1Eno>/Fbln5<tm1Eno> PMID:20197418; Fbln5<tm1.1Hiya>/Fbln5<tm1.1Hiya> PMID:20197418
- Cybb (cytochrome b-245, beta polypeptide): Cybb<tm1Din>/Cybb<tm1Din> PMID:16816381
- Ets2 (Ets proto-oncogene 2, transcription factor): Ets2<tm2Rgo>/Ets2<tm2Rgo> PMID:14612405
- Ptger2 (prostaglandin E receptor 2 (subtype EP2)): Ptger2<tm1Brey>/Ptger2<tm1Brey> PMID:16886605
- Kif15 (kinesin family member 15): Kif15<em1Lium>/Kif15<em1Lium> PMID:36934586
- Ace (angiotensin I converting enzyme): Ace<tm6Keb>/Ace<tm6Keb> PMID:17525278; Ace<tm6Keb>/Ace<+> PMID:17525278
- Ptp4a3 (protein tyrosine phosphatase 4a3): Ptp4a3<tm1.1Geh>/Ptp4a3<tm1.1Geh> PMID:23555575
- Qpctl (glutaminyl-peptide cyclotransferase-like): Qpctl<tm1.1Gne>/Qpctl<tm1.1Gne> PMID:35314846
- Gpnmb (glycoprotein (transmembrane) nmb): Gpnmb<tm1Ari>/Gpnmb<tm1Ari> PMID:24936834
- Arl6ip5 (ADP-ribosylation factor-like 6 interacting protein 5): Arl6ip5<tm1.2Jwzh>/Arl6ip5<tm1.2Jwzh> PMID:22461904
- Adam15 (ADAM metallopeptidase domain 15): Adam15<tm1Bbl>/Adam15<tm1Bbl> PMID:25249606; Adam15<tm1Bbl>/Adam15<tm1Bbl> PMID:12897135; Adam15<tm2.1Bbl>/Adam15<tm2.1Bbl> PMID:25249606
- Cav2 (caveolin 2): Cav2<tm1(KOMP)Mbp>/Cav2<tm1(KOMP)Mbp> PMID:25269481
- Cd248 (CD248 antigen, endosialin): Cd248<tm1Huso>/Cd248<tm1Huso> PMID:16492758
- Ralgds (ral guanine nucleotide dissociation stimulator): Ralgds<tm1Cjm>/Ralgds<tm1Cjm> PMID:15766660
- Hcst (hematopoietic cell signal transducer): Hcst<tm1.1Dnax>/Hcst<tm1.1Dnax> PMID:17100879
- Rhoj (ras homolog family member J): Rhoj<tm1.2Auem>/Rhoj<tm1.2Auem> PMID:24434213
- Adam9 (ADAM metallopeptidase domain 9): Adam9<tm1Bbl>/Adam9<tm1Bbl> PMID:19273593
- Arhgef4 (Rho guanine nucleotide exchange factor 4): Arhgef4<tm1Taki>/Arhgef4<tm1Taki> PMID:19897489
- 5730403I07Rik (RIKEN cDNA 5730403I07 gene): 5730403I07Rik<em8Gpt>/5730403I07Rik<em8Gpt> PMID:36038289
- Cxcr2 (C-X-C motif chemokine receptor 2): Cxcr2<tm1Mwm>/Cxcr2<tm1Mwm> PMID:14978086
- Fzr1 (fizzy and cell division cycle 20 related 1): Fzr1<tm1.1Mama>/Fzr1<+> PMID:18552834
- Msi2 (musashi RNA-binding protein 2): Msi2<Gt(Ayu21-T2)Imeg>/Msi2<Gt(Ayu21-T2)Imeg> PMID:20639863
- Pgf (placental growth factor): Pgf<tm1Pec>/Pgf<tm1Pec> PMID:11329059
- Plau (plasminogen activator, urokinase): Plau<tm1Mlg>/Plau<tm1Mlg> PMID:11059781
- B4galt3 (UDP-Gal:betaGlcNAc beta 1,4-galactosyltransferase, polypeptide 3): B4galt3<em1Masn>/B4galt3<em1Masn> PMID:37901252
- Hprt1 (hypoxanthine phosphoribosyltransferase 1): Hprt1<tm1(Rcan1)Zyga>/Hprt1<+> PMID:19458618
- Il12rb2 (interleukin 12 receptor, beta 2): Il12rb2<tm1Jm>/Il12rb2<tm1Jm> PMID:17360466
- Loxl2 (lysyl oxidase-like 2): Loxl2<tm1.2Acan>/Loxl2<tm1.2Acan> PMID:25759215
